RAX (Homo sapiens): relations recorded in curated interaction databases

RAX interacts with HNRNPH1 (BioGRID) [PMID 26760575]; PAX6 (BioGRID/HPRD) [PMID 11069920]; SIRT6 (BioGRID) [PMID 33961781]; SP1 (BioGRID) [PMID 32641718]; TRIM25 (BioGRID) [PMID 29117863].